Transcription factor: SRY (sex determining region Y)
Species: Homo sapiens
Database: ChEA3, ARCHS4 co-expression library
Content: the 300 genes whose expression follows the factor's most closely across public RNA-seq samples

Co-expressed genes (300):
UBE2V2P3, RNASEH1P1, CDY1, PRYP4, XKRY, CDY2A, H2BW1, TBL1YP1, XKRYP7, BPY2, BPY2B, BPY2C, PKHD1, ARHGEF25, MKI67, PRYP3, NUP54, TMA16, MCCC2, CFTRP3, SLC30A9, TBL1Y, DAZ4, ARGFX, CATSPER4,
TOR1B, RNASEH1, CATSPER3, ZPBP, ERICH1, ZNF100, PAXIP1, IL1RAPL2, FBXO25, SHBG, PNN, DDX52, TGIF2LY, YTHDC2, RXFP2, SOHLH1, ACVR2B, ALAS1, UQCC3, CT55, AGO2, KLF15, SMC5, ADCY10, DLK1,
RPS17P15, RBMXP2, IL1RAPL1, RPS4Y2, CATSPER1, TACR3, FHL5, KLHL10, HSFY1, PIWIL1, MAGEA9B, LRGUK, IL17RD, TEX11, PFKP, MBOAT1, AFDN, ZIC4, HEATR1, AIG1, TUBD1, FABP5P2, TAF7L, NR5A1, HSFY2,
AKAP3, RHOXF1, LHCGR, RTCB, SLC26A8, EIF3B, ZNF555, TMSB15A, VIRMA, HPRT1, PRDM16, PIWIL3, TLR10, IFIT1B, CCDC39, SENP2, RUNX3, PTBP1P, TSSK4, AIRE, CYP21A1P, FECH, RPS15AP38, CCDC40, KLHL24,
VAX1, DNAH7, CAMK2G, MCM2, CFTR, LPO, SIRT4, FZD3, FEZF1, FOXG1, SOX1, DNAI1, TSPY23P, RPL36AP39, IL23A, TMSB4Y, RSPO1, ZIC3, LRAT, CSMD1, DNAJC19P4, OR2U1P, NR0B1, CCDC74A, NLGN4Y,
FKBPL, PIWIL2, CSRP2, SPRY1, DMRT1, RPL17P25, BOC, DDX25, FEZF2, ZIC1, ASCL1, OTX2, B3GALT1, PTBP2, CRB2, RPL13, MYCBPAP, GUSB, LHX2, WNT7B, CATSPER2, ART3, HECTD1, HES4, GFRA3,
MFAP2, EFNB1, DPY19L2P1, GLI3, ASZ1, IL18R1, HES5, IFIT1, RACK1, FAM229B, SP8, SALL2, BTBD17, TTPAL, UTY, IGSF1, EMX2, COL4A6, TFRC, CATSPER2P1, SYT6, RPS27P25, AURKC, MACROH2A2, DYNLT2B,
RPS4Y1, RPL36AP43, PTBP1, SOX2, CDH2, CCNB1IP1, CCDC74B, DMRTA1, ZIC5, SOX3, NIPSNAP1, SPATA16, DNAH11, LENG9, HMGN3, NUAK2, TSSK2, NMTRS-TGA3-1, IGHD1-1, IGHD1-14, IGHD1-20, IGHD1-26, IGHD1-7, IGHD1OR15-1A, IGHD1OR15-1B,
IGHD2-21, IGHD4-11, IGHD4-17, IGHD4-23, IGHD4-4, IGHD4OR15-4A, IGHD4OR15-4B, IGHD5-12, IGHD5-18, IGHD5-24, IGHD5-5, IGHD5OR15-5A, IGHD5OR15-5B, IGHD6-13, IGHD6-19, IGHD6-25, IGHD6-6, IGHD7-27, IGHVIII-22-2, TRBD1, TRDD1, TRDD2, TRDD3, TRIM60P10Y, ELOCP4,
MEI1, KRTAP5-14P, TTYH1, IGHD3OR15-3A, IGHD3OR15-3B, TSPY21P, ELOCP13, MRPL30P1, CCDC160, YWHAEP2, BMPR1A, DNALI1, TSPY16P, EFS, ZIC2, SMOC1, IGHD2OR15-2A, IGHD2OR15-2B, MTND3P3, CENPV, RPL17, ELOCP9, FZD8, KLC3, RPL23P2,
RPS15AP11, CDY8P, CDH20, PAX7, GNPTG, TEKT2, MTND3P20, RPS27P14, RMDN2, WDR1, PLEKHG4B, AMT, TSPAN6, LIM2, RCN2, ZNF738, H3P6, FAM120A, GDPD2, RPS15A, GALNT12, LMO1, IGKV2D-36, UBL5, RPS3AP42,
HMGN5, SAPCD1, PAX6, DAZ1, WDR54, ZFY, RPL27AP8, FANK1, RPSAP47, OTX1, MDK, SPAG16, BPHL, ELOCP10, ELOCP34, HMGB1P5, UBE2O, ZCRB1, FAM181B, ANXA11, MEX3A, CA14, LEMD1, MMAB, ENPP7P4
